Set: phospholipid biosynthetic process (GO:0008654)
Species: Drosophila melanogaster
Database: FlyEnrichr library GO Biological Process GeneRIF Predicted zscore
Set type: genes predicted for the term from their co-expression with genes already linked to it

Genes (52):
Itpr, tud, ATP7, Lrrk, sick, Tango1, wit, Drp1, Slik, Ask1, Ubr3, klar, rols, Wdr62, Pkn, Lpin, pk, drpr, Pcf11, Tnks, WASp, ttk, Dhc64C, so, Usp8,
bowl, Kank, rhea, PKD, lqf, wnd, gukh, jar, toc, par-1, Fancm, chb, Nf1, scrib, eya, Cirl, fwd, Nrx-IV, Gli, Dad, Ptp10D, Dys, Wnk, jvl, Cad99C,
Bruce, 18w
